Gene list: GOMF_SYNTAXIN_1_BINDING
Species: Homo sapiens
Database: MSigDB 2026.2.Hs, GO molecular function
Description: syntaxin-1 binding
Exact source: GO:0017075

Members (15):
STXBP5, STXBP3, LRRK2, UNC13B, NSF, SNAP25, SNPH, DAPK1, SYT1, STXBP1, STXBP2, PRRT2, UNC13A, VAMP2, UNC13C
